Familial melanoma ORPHA:618
Homo sapiens, Enrichr library Orphanet Augmented 2021

Set type: genes associated with a disease
Resource: http://www.orphadata.org/

Genes (111):
ASF1B, POP7, MRPL37, ZMYND19, PUSL1, TARBP2, ZNF593, REEP4, SNRPA, OXLD1, EXOSC5, SLX9, TUFM, CBX8, ALYREF, PPP1R14B, TRIM28, SRM, CDPF1, MGMT, H2AX, DOHH, FAM174C, HGH1, RPUSD1,
HSPBP1, WDR18, FARSA, SHMT2, LAGE3, SLC4A2, PRR22, GPAA1, BAP1, CCDC86, EIF4EBP1, CDKN2A, SLC52A2, CCT7, TERF2IP, C19orf48P, MCM2, CTU2, NTMT1, MITF, RECQL4, GADD45GIP1, IFRD2, ADRM1, MAZ,
TMEM161A, METTL26, MC1R, HSD17B10, PES1, KLHL17, GET3, SNAPC2, TBL3, NAA10, PTBP1, ARMC6, POLD2, SCAMP3, DYNC2I2, ADISSP, ZNHIT2, STRA13, FLYWCH2, TEDC2, POLD1, FDX2, MRPL28, POT1, CDK4,
RPS2, EXOSC4, TRMT61A, TERT, MRPS34, MRPS2, RBM42, LSM4, SSNA1, CCDC124, YDJC, NHP2, MRPL12, E2F1, NME2, DDX49, NPM3, CDKN2B, FBXW9, ZNF668, MRPL4, RRP9, NOC4L, ACD, SAC3D1,
RPL8, CCDC137, TK1, UBE2S, EIF5A, ATAD3A, NOC2L, SNRPB, BCL2L12, BOP1, DCTPP1
